carnosine synthase activity
Xenopus tropicalis, Gene Ontology annotations

Catalysis of the reaction: beta-alanine + L-histidine + ATP = carnosine + ADP + phosphate + H+.

Identifier: GO:0047730
Parent terms: is a acid-amino acid ligase activity
Aspect: molecular function
Evidence codes: IEA electronic annotation

Genes annotated directly (1):
- carns1 (carnosine synthase 1): enables, IEA
